Organism: Homo sapiens
Source: KEA3, STRING.bind library
Content: physical partners from STRING

Interacting proteins (14):
- PHLPP2 (PH domain and leucine rich repeat protein phosphatase 2)
- GUCY1A2 (guanylate cyclase 1 soluble subunit alpha 2)
- MAPK14 (mitogen-activated protein kinase 14)
- LRRK2 (leucine rich repeat kinase 2)
- VASP (vasodilator stimulated phosphoprotein)
- GUCY1B1 (guanylate cyclase 1 soluble subunit beta 1)
- PCM1 (pericentriolar material 1)
- GKAP1 (G kinase anchoring protein 1)
- GUCY1A1 (guanylate cyclase 1 soluble subunit alpha 1)
- TAB1 (TGF-beta activated kinase 1 (MAP3K7) binding protein 1)
- A1BG-AS1 (A1BG antisense RNA 1)
- NF1 (neurofibromin 1)
- PRKG2 (protein kinase cGMP-dependent 2)
- FHOD1 (formin homology 2 domain containing 1)

Kinase: PRKG1 (protein kinase cGMP-dependent 1)
